Set: PMC6160419 F5
Species: Homo sapiens
Database: Enrichr library PFOCR Pathways 2023
Study: PMC6160419
Set type: genes read from a pathway figure of a published paper
Resource: https://pfocr.wikipathways.org/

Genes (35):
- ADAMTS4 (ADAM metallopeptidase with thrombospondin type 1 motif 4)
- BGN (biglycan)
- BMP2 (bone morphogenetic protein 2)
- CAT (catalase)
- CCN2 (cellular communication network factor 2)
- CHRNA4 (cholinergic receptor nicotinic alpha 4 subunit)
- CHRNA7 (cholinergic receptor nicotinic alpha 7 subunit)
- CHRNB2 (cholinergic receptor nicotinic beta 2 subunit)
- CTSG (cathepsin G)
- DPT (dermatopontin)
- EFEMP2 (EGF-like fibulin extracellular matrix protein 2)
- ELANE (elastase, neutrophil expressed)
- ELN (elastin)
- ENG (endoglin)
- FAM13A (family with sequence similarity 13 member A)
- FBLN1 (fibulin 1)
- FBN1 (fibrillin 1)
- FBN2 (fibrillin 2)
- IHH (Indian hedgehog signaling molecule)
- LOX (lysyl oxidase)
- LTBP3 (latent transforming growth factor beta binding protein 3)
- LUM (lumican)
- MFAP2 (microfibril associated protein 2)
- MMP1 (matrix metallopeptidase 1)
- MMP11 (matrix metallopeptidase 11)
- MMP1A
- MMP7 (matrix metallopeptidase 7)
- NID2 (nidogen 2)
- SOD3 (superoxide dismutase 3)
- SPINK5 (serine peptidase inhibitor Kazal type 5)
- STC2 (stanniocalcin 2)
- TGFB1 (transforming growth factor beta 1)
- TGFB2 (transforming growth factor beta 2)
- TGFB3 (transforming growth factor beta 3)
- VASN (vasorin)
